Set: Chromo domain-like
Species: Homo sapiens
Database: Harmonizome dataset InterPro Predicted Protein Domain Annotations
Link: https://www.ebi.ac.uk/interpro/entry/IPR016197
Set type: protein domain
Association: protein-protein domain associations by sequence similarity to domain signatures
Measurement: association by computational motif search

Genes (30):
- ARID4A (AT-rich interaction domain 4A)
- ARID4B (AT-rich interaction domain 4B)
- CBX1 (chromobox 1)
- CBX2 (chromobox 2)
- CBX3 (chromobox 3)
- CBX4 (chromobox 4)
- CBX5 (chromobox 5)
- CBX6 (chromobox 6)
- CBX7 (chromobox 7)
- CBX8 (chromobox 8)
- CDY1B (chromodomain Y-linked 1B)
- CDY2B (chromodomain Y-linked 2B)
- CDYL (chromodomain Y like)
- CDYL2 (chromodomain Y like 2)
- CHD1 (chromodomain helicase DNA binding protein 1)
- CHD2 (chromodomain helicase DNA binding protein 2)
- CHD3 (chromodomain helicase DNA binding protein 3)
- CHD4 (chromodomain helicase DNA binding protein 4)
- CHD5 (chromodomain helicase DNA binding protein 5)
- CHD6 (chromodomain helicase DNA binding protein 6)
- CHD7 (chromodomain helicase DNA binding protein 7)
- CHD8 (chromodomain helicase DNA binding protein 8)
- CHD9 (chromodomain helicase DNA binding protein 9)
- KAT5 (lysine acetyltransferase 5)
- KAT8 (lysine acetyltransferase 8)
- MORF4L1 (mortality factor 4 like 1)
- MPHOSPH8 (M-phase phosphoprotein 8)
- MSL3 (MSL complex subunit 3)
- SUV39H1 (SUV39H1 histone lysine methyltransferase)
- SUV39H2 (SUV39H2 histone lysine methyltransferase)
